Organism: Mus musculus
Source: miEAA, GO Annotations indirect mature

microRNAs (2):
mmu-miR-125b-2-3p, mmu-miR-224-5p

microRNA set: determination of stomach left/right asymmetry (GO:0071909)
